COG8 (Saccharomyces cerevisiae): relations recorded in curated interaction databases

COG8 interacts with CCR4 (BioGRID) [PMID 29158339]; COG1 (IntAct/BioGRID) [PMID 11703943, 15932880, 16429126, 16554755, 18719252, 20972446]; COG2 (IntAct/BioGRID) [PMID 11703943, 15932880, 16429126, 16554755, 18086915, 20972446]; COG3 (IntAct/BioGRID) [PMID 11703943, 15932880, 16429126, 16554755, 20972446]; COG4 (IntAct/BioGRID) [PMID 11703943, 16429126, 16554755, 20972446]; COG5 (IntAct/BioGRID) [PMID 11703943, 15932880, 16429126, 16554755]; COG6 (IntAct/BioGRID) [PMID 11703943, 15932880, 16429126, 16554755, 18719252]; COG7 (IntAct/BioGRID) [PMID 11703943, 15932880, 16429126, 16554755]; GCN1 (IntAct) [PMID 16429126]; IST1 (IntAct/BioGRID) [PMID 11805826, 16429126]; NRP1 (IntAct) [PMID 16429126]; SSA1 (IntAct) [PMID 19536198]; SSA2 (IntAct) [PMID 16429126, 19536198].
COG8 is in a complex with COG1 (IntAct) [PMID 14681455, 16406524]; COG2 (IntAct) [PMID 14681455, 16406524]; COG3 (IntAct) [PMID 14681455, 16406524]; COG4 (IntAct) [PMID 14681455, 16406524]; COG5 (IntAct) [PMID 14681455, 16406524]; COG6 (IntAct) [PMID 14681455, 16406524]; COG7 (IntAct) [PMID 14681455, 16406524].